# cerebrovascular disease

Organism: Danio rerio
Source: Alliance of Genome Resources disease annotations
Further genes annotated only to more specific terms: 796
Evidence codes: IEA electronic annotation; TAS traceable author statement

An vascular disease that is characterized by dysfunction of the blood vessels supplying the brain.

Associated genes (157):
- abcc8b: implicated via orthology, IEA based on Abcc8 (Rno)
- adipoqa: marker via orthology, IEA based on ADIPOQ (Hsa)
- adipoqb: marker via orthology, IEA based on ADIPOQ (Hsa)
- agt: implicated via orthology, IEA based on AGT (Hsa)
- agtr1a: implicated via orthology, IEA based on AGTR1 (Hsa)
- agtr1b: implicated via orthology, IEA based on AGTR1 (Hsa)
- anxa1a: marker via orthology, IEA based on Anxa1 (Rno)
- anxa1b: marker via orthology, IEA based on Anxa1 (Rno)
- anxa1c: marker via orthology, IEA based on Anxa1 (Rno)
- anxa1d: marker via orthology, IEA based on Anxa1 (Rno)
- apex1: marker via orthology, IEA based on Apex1 (Rno)
- apoea: implicated via orthology, IEA based on APOE (Hsa)
- apoeb: implicated via orthology, IEA based on APOE (Hsa)
- arhgef7b (Rho guanine nucleotide exchange factor 7b): implicated, TAS (f40a) PMID:28153846; TAS (m292) PMID:35098999
- atp6v1aa: marker via orthology, IEA based on Atp6v1a (Rno)
- atp6v1ab: marker via orthology, IEA based on Atp6v1a (Rno)
- bdnf: implicated via orthology, IEA based on BDNF (Hsa)
- becn1: marker via orthology, IEA based on Becn1 (Rno)
- bnip3 (BCL2 interacting protein 3): marker via orthology, IEA based on Bnip3 (Rno)
- bnip3la (BCL2 interacting protein 3 like a): marker via orthology, IEA based on Bnip3l (Rno)
- bnip3lb: marker via orthology, IEA based on Bnip3l (Rno)
- c3a.1: marker via orthology, IEA based on C3 (Rno)
- c3a.2: marker via orthology, IEA based on C3 (Rno)
- c3a.4: marker via orthology, IEA based on C3 (Rno)
- cahz: marker via orthology, IEA based on Ca2 (Rno)
- casp3a: marker via orthology, IEA based on Casp3 (Rno)
- casp3b: marker via orthology, IEA based on Casp3 (Rno)
- casp8: marker via orthology, IEA based on Casp8 (Rno)
- caspa: marker via orthology, IEA based on Casp12 (Rno)
- caspb: marker via orthology, IEA based on Casp12 (Rno)
- caspbl: marker via orthology, IEA based on Casp12 (Rno)
- ccl20a.3: marker via orthology, IEA based on Ccl20 (Rno)
- ccl20b (C-C motif chemokine ligand 20b): marker via orthology, IEA based on Ccl20 (Rno)
- ccl20l (C-C motif chemokine ligand 20-like): marker via orthology, IEA based on Ccl20 (Rno)
- cfh: implicated via orthology, IEA based on CFH (Hsa)
- cfhl1: implicated via orthology, IEA based on CFH (Hsa)
- cfhl2: implicated via orthology, IEA based on CFH (Hsa)
- col4a1 (collagen, type IV, alpha 1): implicated via orthology, IEA based on COL4A1 (Hsa)
- col4a2 (collagen, type IV, alpha 2): implicated via orthology, IEA based on COL4A2 (Hsa)
- csf3a: implicated via orthology, IEA based on CSF3 (Hsa)
- csf3b: implicated via orthology, IEA based on CSF3 (Hsa)
- cxcr4a: implicated via orthology, IEA based on Cxcr4 (Rno)
- cxcr4b: implicated via orthology, IEA based on Cxcr4 (Rno)
- cybb: marker via orthology, IEA based on Cybb (Rno)
- cyp3a65: implicated via orthology, IEA based on CYP3A4 (Hsa)
- cyp3c1: implicated via orthology, IEA based on CYP3A4 (Hsa)
- dag1: marker via orthology, IEA based on Dag1 (Rno)
- dclk2b: marker via orthology, IEA based on Dcx (Rno)
- epoa: implicated via orthology, IEA based on EPO (Hsa)
- epob: implicated via orthology, IEA based on EPO (Hsa)
- erbb4a: marker via orthology, IEA based on ERBB4 (Hsa)
- erbb4b: marker via orthology, IEA based on ERBB4 (Hsa)
- ern2: implicated via orthology, IEA based on Ern1 (Rno)
- esr1: marker via orthology, IEA based on Esr1 (Rno)
- f13a1a.1: implicated via orthology, IEA based on F13A1 (Hsa)
- f13a1b: implicated via orthology, IEA based on F13A1 (Hsa)
- f2: marker via orthology, IEA based on F2 (Hsa)
- f7: implicated via orthology, IEA based on F7 (Hsa)
- f7i: implicated via orthology, IEA based on F7 (Hsa)
- flt1: marker via orthology, IEA based on Flt1 (Rno)
- g6pd (glucose-6-phosphate dehydrogenase): implicated via orthology, IEA based on G6PD (Hsa)
- gdnfa: implicated via orthology, IEA based on Gdnf (Rno)
- gdnfb (glial cell derived neurotrophic factor b): implicated via orthology, IEA based on Gdnf (Rno)
- glcea: implicated via orthology, IEA based on GLCE (Hsa)
- glceb: implicated via orthology, IEA based on GLCE (Hsa)
- gpx3 (glutathione peroxidase 3): marker via orthology, IEA based on GPX3 (Hsa)
- grp: marker via orthology, IEA based on GRP (Hsa)
- gsk3ba (glycogen synthase kinase 3 beta, genome duplicate a): implicated via orthology, IEA based on Gsk3b (Rno)
- gsna: marker via orthology, IEA based on GSN (Hsa); IEA based on Gsn (Rno)
- gsnb: marker via orthology, IEA based on GSN (Hsa); IEA based on Gsn (Rno)
- hbba2: marker via orthology, IEA based on Hbb-b1 (Rno)
- hif1aa: marker via orthology, IEA based on Hif1a (Rno)
- hif1ab: marker via orthology, IEA based on Hif1a (Rno)
- hmox1a (heme oxygenase 1a): implicated via orthology, IEA based on HMOX1 (Hsa), Hmox1 (Rno) | marker via orthology, IEA based on Hmox1 (Rno)
- hmox1b: implicated via orthology, IEA based on HMOX1 (Hsa)
- hp: implicated via orthology, IEA based on HP (Hsa)
- hspb1 (heat shock protein family B (small) member 1): marker via orthology, IEA based on Hspb1 (Rno)
- hspd1: marker via orthology, IEA based on Hspd1 (Rno)
- htr1b: marker via orthology, IEA based on Htr1b (Rno)
- icam3: marker via orthology, IEA based on Icam1 (Rno)
- il1b: marker via orthology, IEA based on Il1b (Rno)
- il1fma: marker via orthology, IEA based on Il1rn (Rno) | implicated via orthology, IEA based on IL1RN (Hsa)
- il6: implicated via orthology, IEA based on IL6 (Hsa) | marker via orthology, IEA based on Il6 (Rno)
- irf9: implicated via orthology, IEA based on Irf9 (Rno)
- itgav: implicated via orthology, IEA based on ITGAV (Hsa)
- lcn15: marker via orthology, IEA based on Lcn2 (Rno)
- lmna: implicated via orthology, IEA based on LMNA (Hsa)
- map1lc3a: marker via orthology, IEA based on Map1lc3a (Rno)
- map3k7: marker via orthology, IEA based on Map3k7 (Rno)
- mmp13b: implicated via orthology, IEA based on Mmp13 (Rno)
- mmp2: implicated via orthology, IEA based on Mmp2 (Rno)
- mmp9: marker via orthology, IEA based on Mmp9 (Rno)
- mtor (mechanistic target of rapamycin kinase): implicated via orthology, IEA based on Mtor (Rno)
- myo5aa: implicated via orthology, IEA based on MYO4 (Sce)
- myo5ab: implicated via orthology, IEA based on MYO4 (Sce)
- myo5b (myosin VB): implicated via orthology, IEA based on MYO4 (Sce)
- nfe2l2a: marker via orthology, IEA based on Nfe2l2 (Rno)
- nfkb2: implicated via orthology, IEA based on Nfkb2 (Rno)
- nfkbiab (nuclear factor of kappa light polypeptide gene enhancer in B-cells inhibitor, alpha b): implicated via orthology, IEA based on Nfkbia (Rno)
- ngb: marker via orthology, IEA based on Ngb (Rno)
- npy: marker via orthology, IEA based on Npy (Rno)
- nr1h3: implicated via orthology, IEA based on NR1H3 (Hsa)
- nrg1: marker via orthology, IEA based on NRG1 (Hsa)
- ntrk2a: implicated via orthology, IEA based on Ntrk2 (Rno)
- p2ry12: implicated via orthology, IEA based on P2RY12 (Hsa)
- pdcd10a: marker via orthology, IEA based on Pdcd10 (Rno)
- pdcd10b: marker via orthology, IEA based on Pdcd10 (Rno)
- pdgfrb: implicated via orthology, IEA based on Pdgfrb (Rno)
- pik3cb: marker via orthology, IEA based on PIK3CB (Hsa)
- plaua: implicated via orthology, IEA based on Plau (Rno)
- plaub: implicated via orthology, IEA based on Plau (Rno)
- prkn: marker via orthology, IEA based on Prkn (Rno)
- ptch2: marker via orthology, IEA based on Ptch1 (Rno)
- ptgdsa (prostaglandin D2 synthase a): marker via orthology, IEA based on Lcn2 (Rno)
- ptgdsb.2: marker via orthology, IEA based on Lcn2 (Rno)
- ptgs2a: marker via orthology, IEA based on Ptgs2 (Rno)
- ptgs2b: marker via orthology, IEA based on Ptgs2 (Rno)
- rad21a: implicated via orthology, IEA based on Rad21 (Rno)
- rad21b: implicated via orthology, IEA based on Rad21 (Rno)
- rela: implicated via orthology, IEA based on Rela (Rno)
- relb: implicated via orthology, IEA based on Relb (Rno)
- s100b: marker via orthology, IEA based on S100B (Hsa)
- sele (selectin E): implicated via orthology, IEA based on SELE (Hsa)
- serpina1: implicated via orthology, IEA based on SERPINA3 (Hsa)
- serpina1l: implicated via orthology, IEA based on SERPINA3 (Hsa)
- serpina7: implicated via orthology, IEA based on SERPINA3 (Hsa)
- serping1: implicated via orthology, IEA based on SERPING1 (Hsa)
- shha: marker via orthology, IEA based on Shh (Rno)
- shhb: marker via orthology, IEA based on Shh (Rno)
- shoc2: marker via orthology, IEA based on Shoc2 (Rno)
- si:ch211-186e20.7: implicated via orthology, IEA based on SERPINA3 (Hsa)
- si:ch73-208g10.1: marker via orthology, IEA based on Icam1 (Rno)
- si:ch73-383l1.1: marker via orthology, IEA based on ERBB4 (Hsa)
- slc24a1: marker via orthology, IEA based on Slc24a1 (Rno)
- slc8b1: marker via orthology, IEA based on Slc8b1 (Rno)
- sqstm1: marker via orthology, IEA based on Sqstm1 (Rno)
- stat3: marker via orthology, IEA based on Stat3 (Rno)
- tacr1a: implicated via orthology, IEA based on Tacr1 (Rno)
- tacr1b: implicated via orthology, IEA based on Tacr1 (Rno)
- thbs1a: marker via orthology, IEA based on Thbs1 (Rno)
- thbs2b (thrombospondin 2b): marker via orthology, IEA based on Thbs2 (Rno)
- tjp1a: implicated via orthology, IEA based on Tjp1 (Rno)
- tjp1b: implicated via orthology, IEA based on Tjp1 (Rno)
- tlr4ba: marker via orthology, IEA based on Tlr4 (Rno)
- tmbim6: marker via orthology, IEA based on Tmbim6 (Rno)
- tnca: marker via orthology, IEA based on Tnc (Rno)
- tncb: marker via orthology, IEA based on Tnc (Rno)
- tnfa: implicated via orthology, IEA based on TNF (Hsa) | marker via orthology, IEA based on Tnf (Rno)
- tnfb: implicated via orthology, IEA based on TNF (Hsa)
- trpm4a: marker via orthology, IEA based on Trpm4 (Rno)
- trpm4b.1: marker via orthology, IEA based on Trpm4 (Rno)
- trpm4b.2: marker via orthology, IEA based on Trpm4 (Rno)
- yap1: marker via orthology, IEA based on YAP1 (Hsa)
- zgc:113828: implicated via orthology, IEA based on SERPINA3 (Hsa)
- zgc:153704: marker via orthology, IEA based on Lcn2 (Rno)
- zgc:174259: implicated via orthology, IEA based on SERPINA3 (Hsa)
- zgc:174260 (zgc:174260): implicated via orthology, IEA based on SERPINA3 (Hsa)

Identifier: DOID:6713
Synonyms: brain vascular disorder; brain vascular disorders; cerebrovascular diseases; cerebrovascular disorder; cerebrovascular disorders; cerebrovascular insufficiencies
Parent terms: is a vascular disease; is a brain disease
Child terms with annotated genes: stroke (424); cerebral cavernous malformation (24); brain small vessel disease (26); basal ganglia cerebrovascular disease (2); periventricular leukomalacia (3); intracranial arterial disease (266); Sneddon syndrome (2); intracranial vasospasm (9); brain ischemia (659); carotid artery disease (155); brain infarction (302); intracranial embolism (1); central nervous system vasculitis (46); cerebrovascular benign neoplasm (1); vascular dementia (53); Intracranial Hemorrhages (2); Intracranial Embolism and Thrombosis (5)
